# TG(20:4(5Z,8Z,11Z,14Z)/18:1(9Z)/20:5(5Z,8Z,11Z,14Z,17Z))[iso3]

Organism: Homo sapiens
Source: Harmonizome dataset HMDB Metabolites of Enzymes
Set type: metabolite
Association: protein-metabolite associations by manual literature curation
Measurement: association by literature curation

Genes (26):
LIPC MOGAT2 PNPLA3 LPL PNLIPRP2 MTTP LIPE MOGAT3 PNPLA2 PNLIPRP3 PNLIPRP1 PLIN4 P4HB MGLL PNLIP MOGAT1 GPAT3 CES1 LIPF APOC2 PLB1 DGAT1 DGAT2 CEL PNPLA4
LIPG

Link: http://www.hmdb.ca/metabolites/HMDB10524
